Organism: Homo sapiens
Source: Harmonizome dataset GeneSigDB Published Gene Signatures
Set type: PubMedID
Association: gene-PubMedID associations by PubMedID of publication reporting gene signature
Measurement: association by data aggregation

Genes (44):
CLN3, UCP2, MRPS12, CTSC, BIN1, ADAM15, MAP2K2, TMED2, ANAPC5, PARP1, KCNQ2, LY6E, DLGAP5, MLEC, NR2F6, LAMP1, TMEM14A, DLEU1, BIRC5, LAPTM4B, SIGMAR1, EFEMP1, POLD1, PEBP1, PTBP1,
GCSH, PDCD4, KIF20A, HNRNPA0, GLUL, SPINK5, LSM2, MTARC1, HNRNPL, METRN, SKP2, CANX, CCNB1, ATP5F1D, PEG10, MCCC2, TMEM97, ARRB2, CDKN3

Gene set: 16636670-Table2
Study: PMID:16636670
Link: http://genesigdb.org/genesigdb/signaturedetail.jsp?signatureId=16636670-Table2
